Organism: Danio rerio
Source: Alliance of Genome Resources disease annotations
Further genes annotated only to more specific terms: 326
Evidence codes: IEA electronic annotation

Associated genes (16):
- il1fma (interleukin-1 family member A): implicated via orthology, IEA based on IL1RN (Hsa)
- pdgfra (platelet-derived growth factor receptor, alpha polypeptide): implicated via orthology, IEA based on PDGFRA (Hsa)
- ptafr (platelet-activating factor receptor): implicated via orthology, IEA based on Ptafr (Rno)
- ccr11.1 (chemokine (C-C motif) receptor 11.1): implicated via orthology, IEA based on CCR3 (Hsa)
- csf3b (colony stimulating factor 3 (granulocyte) b): implicated via orthology, IEA based on CSF3 (Hsa)
- abcb4 (ATP binding cassette subfamily B member 4): marker via orthology, IEA based on ABCB1 (Hsa)
- il1b (interleukin 1, beta): implicated via orthology, IEA based on IL1B (Hsa)
- csf3a (colony stimulating factor 3 (granulocyte) a): implicated via orthology, IEA based on CSF3 (Hsa)
- tmem147 (transmembrane protein 147): implicated via orthology, IEA based on TMEM147 (Hsa)
- itga4 (integrin subunit alpha 4): implicated via orthology, IEA based on Itga4 (Rno)
- fip1l1b (factor interacting with PAPOLA and CPSF1b): implicated via orthology, IEA based on FIP1L1 (Hsa)
- ccl38.6 (chemokine (C-C motif) ligand 38, duplicate 6): marker via orthology, IEA based on CCL11 (Hsa)
- mpx (myeloid-specific peroxidase): implicated via orthology, IEA based on EPX (Hsa)
- fip1l1a (factor interacting with PAPOLA and CPSF1a): implicated via orthology, IEA based on FIP1L1 (Hsa)
- cyba (cytochrome b-245 alpha chain): implicated via orthology, IEA based on Cyba (Rno)
- si:cabz01093077.1 (si:cabz01093077.1): implicated via orthology, IEA based on CCR3 (Hsa)

Disease: leukocyte disease
A hematopoietic system disease that is located in white blood cells.
Identifier: DOID:9500
Synonyms: leukocyte disorder; leukocyte disorders
Parent terms: is a hematopoietic system disease
Child terms with annotated genes: immunodeficiency 108 (1); hereditary neutrophilia (1); immunodeficiency 32B (1); aggressive NK-cell leukemia (3); leukostasis (1); phagocyte bactericidal dysfunction (24); mastocytosis (4); leukopenia (118); leukocyte adhesion deficiency (4); B-cell lymphoma (199); infectious mononucleosis (14); Leukocytosis (2); Eosinophilia (32); Pelger-Huet anomaly (1)
